Organism: Mus musculus
Source: TransmiR v3, ChIP-seq

Level 1: binding at a predicted promoter (1):
- mmu-mir-101c

Transcription factor: Dot1l (DOT1 like histone lysine methyltransferase)
